# MIR5642

Organism: Arabidopsis thaliana
Source: miEAA, miRBase Family precursor

microRNAs (2):
- ath-MIR5642a
- ath-MIR5642b
